# SMAD9 (SMAD family member 9)

Organism: Homo sapiens
Source: ChEA3, GTEx co-expression library
Content: the 300 genes whose expression follows the factor's most closely across GTEx samples

Co-expressed genes (300):
ARHGEF17, RNF180, BMPR1A, SDC2, XPA, LURAP1, LINC01278, NPNT, ZMYND11, HOOK3, SCUBE3, ZFHX3, ZBTB4, GPR21, ITGA9, RBPMS, AKT3, CPQ, ID3, CLN5, RPS6KA6, CRTC3, CTBP2, BCAM, PRTG,
SELENOM, BCAP29, ITGB3, MSRB3, PLCE1, HECTD2, DSTN, NFIA, CALD1, LMOD1, LPP, TG, SNX1, PARM1, TSHR, UNC5C, PDE5A, CRYGN, LTBP3, TCF7L1, DIXDC1, SOD3, PDE8B, GOLGA8R, C5orf24,
METTL24, RASL12, EPHA3, FZD1, TMEM47, PAX8, KCTD10, LCA5, MSANTD2, ID4, CREB3L2, ITPR1, ZNF512, TMEM245, CNTN4, TMEM50B, IYD, ZNF639, IGFBPL1, MPDZ, APLP2, RMST, IRAG1, NKX2-1, MYL9,
PRUNE2, RAB11B, WWTR1, ESD, SBDSP1, MXRA7, FOXE1, FLNA, COX20, PPP1R12A, MPPED2, FERMT2, ARHGAP6, LNCNEF, GOLGA8Q, KANSL1L, EBF4, SLC26A7, FUBP3, NKX2-1-AS1, MYH11, TWSG1, RGL3, COL8A2, ZNF804B,
IGSF9B, CSPG4, PLEKHH1, DPYSL3, ADARB1, LZTS2, PCDHB10, PGF, ATOH8, JAM3, SLC20A2, HDX, MIR100HG, ZNF148, PRDM11, LDLRAD2, PKHD1L1, DACT3, NAV2, RBMS3, SH3BGRL, TNS1, PRDM16, TOR1AIP1, LRCH2,
ST6GAL2, PRKG1, MIR3907, LIFR-AS1, IGFBP7, TMEM8B, PPP1R14A, KCNMB1, B3GNT9, MCAM, CCND2-AS1, TLN1, RSF1, SLC5A8, ZNF471, RAP1A, LINC01266, PALLD, PCNP, PLXNB1, FOXP1, TPM2, ACTA2, ZNF585B, INPP5J,
RAB23, ZNF676, DCUN1D4, SPEG, C1QTNF7, SLC26A4, TRPC1, BBS1, MXI1, WWTR1-AS1, GPC4, IFT25, CSRP2, LIPG, ZSCAN18, KANK2, COL14A1, GFOD3P, ZDHHC15, RGS5, SORBS1, SETBP1, GLT8D2, UST, SDCCAG8,
TPO, EPOR, FAM20B, TOB2, INAFM2, PLA2R1, CLIC4, LUC7L2, SENP6, RCBTB1, PTPN9, LINC01571, RBPMS-AS1, TMED4, TAGLN, GPR20, ZNF135, RRAS, SCMH1, UBE2Q2, IFT81, PABPC4L, ARPC5L, CRYZL1, ENTREP1,
MYOCD, ZNF532, SLC12A4, BEND7, ZNF615, REEP3, CPLANE1, FGF13-AS1, CPED1, WTIP, ADAMTSL3, HSPG2, SCARA3, LINC01508, LINC00310, SMAD4, ZNF486, ROCK1, SMIM10, GINM1, CD27-AS1, PRPF40B, PHF2, CCDC102A, CC2D2A,
PCDHB9, ZNF154, PPP1CB, TGFB1I1, ACTN1, VAMP4, TXNDC15, ITGA1, CCDC9B, PPP1R12B, MIB1, FTX, GRK1, ZNF34, PKD2, ZBTB10, GALNT18, STAU1, WDR19, STXBP4, TMEM267, ESYT2, GLIS3, KLHL42, MECP2,
GOLGA8M, ITGA3, ILK, SMAD7, YY1, ZNF727, BFSP1, SBDS, HCCAT5, ATP8B2, ANGPTL1, VCL, S1PR3, ENAH, DIP2C, MLH3, CPXM2, ZBTB26, MPHOSPH8, ATN1, DNAAF4, ZNF580, CAPN7, CSRP1, COL23A1,
IMMP2L, ADAMTS9-AS2, C1QTNF2, LCN12, SETD1B, KCNJ16, FOXC1, PCSK7, APBB2, KCNQ4, TBC1D1, VSTM4, GLIS2, CTF1, ALDH1B1, SPART, SLMAP, PCDH7, MBNL1-AS1, SMTN, KCNMA1, DORIP1, TINAGL1, MARVELD1, ISM1
